MYF6 (myogenic factor 6)
Homo sapiens, ChEA3 tissue library, osteoblast

Content: genes co-expressed with the factor in samples of this tissue

Co-expressed genes (300):
LHX6 SMYD1 SOX8 CKM MMP9 AVPR2 CDH15 WT1 FXYD6 F13A1 TAC3 MEPE HOXB8 MYF5 ELAVL2 RP1-302G2.5 PAX7 IRS4 SHD AC006548.26 AC073464.11 AP000362.1 CASP1P1 CH17-60O17.1 CH17-60O17.4
CTD-2272G21.1 CTD-2526L21.2 CTD-2587H24.4 CTD-2651B20.2 DUX4L10 DUX4L11 DUX4L14 DUX4L15 ENSAP3 FAM8A3P FGFR1OP2P1 GKN3P HBZ HMGB1P29 IGHV3-79 IGLV3-29 IGLV7-46 KRTAP8-2P MAGEB2 MGAT2P1 MRPL50P1 MTCO2P4 MYCLP2 NCOR1P3 OR8S21P
PPP1R26P3 PPP1R2P5 RP1-66C13.4 RP11-1149M3.2 RP11-130N24.2 RP11-16F15.4 RP11-179A10.3 RP11-197B12.1 RP11-294C11.11 RP11-300I6.5 RP11-366M4.14 RP11-432M8.19 RP11-544M22.3 RP11-636N17.1 RP11-983G14.2 RP4-607J2.1 RPP40P2 SSR1P2 TRBV12-2 TRIM43CP TRIM51BP UGT1A5 USP17L12 USP17L21 VDAC1P12
VN1R91P CYP4F32P GAGE12C GAGE12D IGHV3-42 LA16C-349E11.1 RP11-294C11.3 RP11-408E5.4 RPL7P3 UNCX MYOD1 VGLL2 MYL1 GATA5 RP6-24A23.6 OR10R3P UTF1 ACTC1 KCNH2 TNNI1 NGFR GPR179 GABRA3 RP11-320N7.1 AC006022.4
AF238380.8 FAM166AP1 FGF4 FIGLA IL6RP1 MS4A13 OR7E83P RP11-230C9.1 RP5-1100H13.3 RP5-831C21.1 SPIC TRIM49D1 YY1P1 MYH7 CIR1P2 C6orf15 POU4F1 L1CAM CHRND ASB5 MYMK NCAPGP2 HOXB6 LBX1 XAGE1A
RAPSN BEND4 BECN2 OR2W3 CDX2 MYL2 MAGEB6 MYOG NPY5R FNDC5 MYL11 DUSP9 MSTN NKX2-1 BPIFA1 ACTB ADGRA1 HOXB5 SFRP5 EPHA7 NOP56P2 SBK2 MYBPC1 PAGE2 KCNQ2
NNAT CAMKV KLHL41 NKX2-4 HOXB9 CHRNA1 ALPK3 PRRT4 WNT3A UTS2R PRAME ILF3 OLIG2 FLT4 ACTA1 SOX21 MNX1 MYO18B NRAP SGCA TNFRSF13C TNNT2 CAV3 GZMB RP1-85D24.1
SP9 TCF15 RP11-775A1.2 CT45A10 VASH2 SAGE1 NES HOXB3 FITM1 HS3ST5 RP11-723C11.2 DUSP13B KLK8 FOXD3 PRR35 DUX4L13 GH2 IGHVII-65-1 MB IGFBPL1 XIRP2 HMX1 CBFA2T3 MYBPH MYO3A
MGAT5B JPH1 PAGE5 TNNC1 GALNT13 KLHL40 PITX3 MAPK15 ARPP21 GATA4 CHRNG GABRQ RP11-551L14.8 MAGEA2 AMH ELMOD1 MAGEA1 LMNB1 GATM TRIM58 TP73 LYPD6 FGFR4 MEGF10 LAD1
TBX20 RASGRF1 PRDM13 MKI67 HOOK1 CHRNA4 NUCKS1 RBFOX1 TRGV2 BMP7 AC079987.2 RP13-26D14.2 NKX3-2 MPO EN2 POLE LTK FAM163B CENPF MATK MUSK DLL1 MAGEA4 MYCL NKX1-2
GPC2 TOP2A PARP1 PRF1 ARHGAP4 TNNT3 KCNJ4 KIF23 OR2T8 CA2 SLF2 SFTA3 CHRNB1 GBX1 NCAM1 BHLHE23 CARD18 GRPEL2P3 IGHV7-81 IGLC3 OR2AT2P OR7E163P RP11-273P3.1 RP11-63E5.1 SMPX
NSD2 LHX1 ANLN SCGB1C1 TRDV2 NWD2 EZH2 CTD-2318O12.1 TICRR LIN28B GNAZ HOXB4 SKP2 COX6A2 NKAIN4 VSIG2 DOK7 SLC35F1 ST8SIA4 TMEM229A MEIOB ARHGAP40 HBB QRFPR WNK2
